# Highly expressed in B lymphocyte

Organism: Homo sapiens
Source: miEAA, Cellular miRNAome Highly expressed mature

microRNAs (13):
- hsa-miR-103a-3p
- hsa-miR-140-3p
- hsa-miR-142-5p
- hsa-miR-150-5p
- hsa-miR-155-5p
- hsa-miR-16-5p
- hsa-miR-191-5p
- hsa-miR-19b-3p
- hsa-miR-21-5p
- hsa-miR-29a-3p
- hsa-miR-29b-3p
- hsa-miR-29c-3p
- hsa-miR-342-3p
